Organism: Mus musculus
Source: Enrichr library MGI Mammalian Phenotype Level 4 2024
Set type: genes associated with a phenotype
Resource: http://www.informatics.jax.org/

Genes (177):
Acan, Acbd5, Acp2, Agl, Ak7, Aktip, Ank, Ankfy1, Ankrd11, Anp32b, Arg2, Arhgap1, Arl6ip5, Atxn1, Atxn7, Bmp6, Bub1b, Cacna1s, Calb1, Cant1, Cbs, Cdc14b, Cdk5rap2, Cdo1, Cer1,
Chaserr, Chat, Chchd10, Chd2, Chrna1, Clcn1, Clcn3, Clcn5, Clec3b, Clp1, Cntnap1, Col10a1, Col12a1, Col1a1, Col1a2, Dll3, Dscam, Efemp1, Ercc1, Ercc2, Ewsr1, Fat4, Fbn1, Fbxo45, Fgf14,
Fgf18, Fgfr3, Flnb, Fshr, Gaa, Galc, Gnptab, Grhl3, Grm1, Gtf2ird1, Hells, Hip1, Hoxc9, Hprt1, Hydin, Idh2, Idua, INS, Ireb2, Itga7, Kdm6b, Kl, Klhl1, Krt72, Lama2,
Large1, Tbx1, Lmna, Ltbp3, Mapk6, Mdga2, Mecom, Mecp2, Mfng, Atr, Mmp14, Psap, Mtf2, Mthfr, Mtm1, Musk, Mybpc1, Myh1, Mymk, Myog, Ndufs4, Neb, Neu1, Nfix, Nog,
Norad, Notch3, Cnp, Npr3, Nsdhl, Nsun2, Ociad1, Pax1, Ggt1, Pla2g6, Plcb1, Plp1, Pmm2, Pnpla7, Polg, Ppib, Prkn, Prss21, Prss35, Ptch1, Pthlh, Pycr2, Qrfpr, Rai1, Rb1,
Reep1, Ropn1l, Rps9, Runx3, Rxra, Ryr1, Samd4, Scube3, Selenon, Sfn, Sh3pxd2b, Sik3, Sirt7, Slc18a3, Slc20a2, Slc26a2, Slc30a5, Slc6a8, Smad3, Sod1, Stac3, Stag1, Sumf1, Tardbp, Tgfb1,
Tgfbr1, Tgfbr2, Thbs1, Thbs2, Timm23, Tnf, Tnfrsf11a, Tnfsf11, Top2b, Topors, TP63, Tpte, Tram2, Ttn, Uchl1, Uncx, Vcp, Wdr37, Wnt3a, Xrcc5, Zc2hc1c, Zdhhc13, Zfp106, Zfyve26, Zic1,
Zic3, Zmpste24

Gene list: Kyphosis MP:0000160
